BNIP3P6 (Homo sapiens): relations recorded in curated interaction databases

BNIP3P6 interacts with TAB2 (BioGRID) [PMID 16311020].